FBXL4 (Homo sapiens): relations recorded in curated interaction databases

FBXL4 interacts with ACP3 (IntAct/BioGRID) [PMID 28514442, 33961781]; AIFM1 (BioGRID) [PMID 34079125]; AKAP1 (BioGRID) [PMID 34079125]; ATG9B (IntAct/BioGRID) [PMID 28514442, 33961781]; BBS7 (IntAct/BioGRID) [PMID 28514442]; CALHM4 (IntAct/BioGRID) [PMID 28514442, 33961781]; CALML3 (IntAct/BioGRID) [PMID 28514442, 33961781]; CLGN (BioGRID) [PMID 24035498]; CNPY2 (IntAct/BioGRID) [PMID 28514442, 33961781]; CRAT (IntAct/BioGRID) [PMID 28514442, 33961781]; CRYBG1 (IntAct/BioGRID) [PMID 28514442, 33961781]; CUL1 (BioGRID) [PMID 32877691]; DNASE1L2 (IntAct/BioGRID) [PMID 28514442, 33961781]; DNM2 (IntAct) [PMID 32814053]; DSG4 (IntAct/BioGRID) [PMID 28514442, 33961781]; DUSP14 (IntAct/BioGRID) [PMID 28514442, 33961781]; ERLEC1 (BioGRID) [PMID 24035498]; EXOSC2 (IntAct/BioGRID) [PMID 26496610]; FIS1 (BioGRID) [PMID 32877691]; FKBP8 (BioGRID) [PMID 32877691]; GK (BioGRID) [PMID 32877691]; GPNMB (IntAct/BioGRID) [PMID 28514442, 33961781]; HEPHL1 (IntAct/BioGRID) [PMID 28514442, 33961781]; JTB (BIND) [PMID 10531037]; KDM4A (BioGRID) [PMID 21757720].
FBXL4 interacts with LGALS3 (IntAct/BioGRID) [PMID 28514442, 33961781]; LPCAT3 (IntAct/BioGRID) [PMID 28514442]; LRRC15 (IntAct/BioGRID) [PMID 28514442, 33961781]; LYG2 (IntAct/BioGRID) [PMID 28514442, 33961781]; MAVS (BioGRID) [PMID 32877691]; MTCH1 (BioGRID) [PMID 32877691]; MTCH2 (BioGRID) [PMID 32877691]; MYO19 (BioGRID) [PMID 32877691]; NEU2 (IntAct/BioGRID) [PMID 28514442, 33961781]; OCIAD1 (BioGRID) [PMID 32877691]; ODAD2 (BioGRID) [PMID 33961781]; ODAD3 (IntAct/BioGRID) [PMID 26186194, 28514442, 33961781]; PADI3 (IntAct/BioGRID) [PMID 28514442, 33961781]; PKP1 (IntAct/BioGRID) [PMID 28514442, 33961781]; PKP3 (IntAct/BioGRID) [PMID 28514442]; PLCD1 (IntAct/BioGRID) [PMID 28514442, 33961781]; POTEE (BioGRID) [PMID 32877691]; PROCR (IntAct/BioGRID) [PMID 28514442]; PXMP2 (BioGRID) [PMID 34079125]; RHOT2 (BioGRID) [PMID 32877691]; S100A3 (IntAct/BioGRID) [PMID 28514442, 33961781]; SELENBP1 (IntAct/BioGRID) [PMID 28514442, 33961781]; SERPINB5 (IntAct/BioGRID) [PMID 28514442, 33961781]; SIRT2 (BioGRID) [PMID 32877691]; SKP1 (BIND/IntAct/BioGRID/HPRD) [PMID 10531037, 27705803, 32877691, 33961781].
FBXL4 interacts with SLC25A46 (BioGRID) [PMID 32877691]; SUGT1 (BioGRID) [PMID 32877691]; SUN2 (IntAct/BioGRID) [PMID 28514442, 33961781]; TGM3 (IntAct/BioGRID) [PMID 28514442, 33961781]; TPP1 (IntAct) [PMID 32814053]; TRABD (BioGRID) [PMID 32877691]; TRIM29 (IntAct/BioGRID) [PMID 28514442, 33961781]; TTC9C (IntAct/BioGRID) [PMID 28514442, 33961781]; TXNRD1 (BioGRID) [PMID 33961781]; VIRMA (BioGRID) [PMID 29507755]; VSIG8 (IntAct/BioGRID) [PMID 28514442, 33961781]; XPO1 (BioGRID) [PMID 26673895].
FBXL4 is in a complex with CUL1 (IntAct) [PMID 11961546, 14681455, 15520277, 33234069, 34445249, 36896912]; RBX1 (IntAct) [PMID 11961546, 14681455, 15520277, 33234069, 34445249, 36896912]; SKP1 (IntAct) [PMID 11961546, 14681455, 15520277, 33234069, 34445249, 36896912].